# endothelium development

Organism: Macaca mulatta
Source: Gene Ontology annotations
Aspect: biological process
Evidence codes: IEA electronic annotation

The process whose specific outcome is the progression of an endothelium over time, from its formation to the mature structure. Endothelium refers to the layer of cells lining blood vessels, lymphatics, the heart, and serous cavities, and is derived from bone marrow or mesoderm. Corneal endothelium is a special case, derived from neural crest cells.

Genes annotated directly (3):
- CD34 (CD34 molecule): involved in, IEA
- CCM2 (CCM2 scaffold protein): involved in, IEA
- KDR (kinase insert domain receptor): involved in, IEA

Further genes annotated to more specific terms (51):
A0A5F7ZUN3, ACVR1, ACVRL1, BMPR2, CDH5, CLDN3, COL18A1, CTNNB1, CUL3, DLL1, DLL4, DSP, EDN1, EDNRA, EZR, F11R, F2RL1, F7FNY0, FBN1, FSTL1, HEY2, HPSE, ICAM1, KCTD10, KDM6B,
MARVELD2, MESP1, MET, MSN, MYADM, NOTCH1, NR2F2, NRG1, PDE2A3, PDE4D, PECAM1, PPP1R16B, PROX1, PROX2, RAP1A, RAP1B, RAP2C, RAPGEF2, RAPGEF3, RBPJ, RDX, ROBO4, SOX18, TJP1, TJP2,
TJP3

Identifier: GO:0003158
Parent terms: is a epithelium development
Child terms with annotated genes: morphogenesis of an endothelium (4); endothelial cell differentiation (48); glomerular endothelium development (4)
